# stag2

Organism: Homo sapiens
Source: Harmonizome dataset GeneRIF Biological Term Annotations
Set type: biological term
Association: gene-biological term associations from literature-supported statements describing functions of genes
Measurement: association by literature curation

stromal antigen 2. The protein encoded by this gene is a subunit of the cohesin complex, which regulates the separation of sister chromatids during cell division. Targeted inactivation of this gene results in chromatid cohesion defects and aneuploidy, suggesting that genetic disruption of cohesin is a cause of aneuploidy in human cancer. Alternatively spliced transcript variants encoding different isoforms have been found for this gene. [provided by RefSeq, Sep 2013] (NCBI Entrez Gene Database, 10735)

Genes (5):
- PARP1 (poly(ADP-ribose) polymerase 1)
- RAD21 (RAD21 cohesin complex component)
- SMC3 (structural maintenance of chromosomes 3)
- STAG2 (STAG2 cohesin complex component)
- XIAP (X-linked inhibitor of apoptosis)
